Phenotype: absent oval window
Species: Mus musculus
Database: Mouse Genome Informatics, Mammalian Phenotype annotations of single-gene genotypes
Description: missing the oval opening on the medial wall of the tympanic cavity leading into the vestibule, close to the foot of the stapes
Identifier: MP:0030465
Synonyms: absent fenestra of the vestibule; absent fenestra ovalis; absent fenestra vestibuli; absent vestibular window
Parent terms: is a abnormal oval window morphology

Genes whose perturbation gives this phenotype (2):
- Pbx1 (pre B cell leukemia homeobox 1): Pbx1<tm1Mlc>/Pbx1<tm1Mlc> PMID:11566859
- Hoxa2 (homeobox A2): Hoxa2<tm1(tetO)Mllo>/Hoxa2<tm1Grid> PMID:11578867
